endoplasmic reticulum localization
Homo sapiens, Gene Ontology annotations

Any process in which endoplasmic reticulum is transported to, and/or maintained in, a specific location within the cell.

Identifier: GO:0051643
Synonyms: endoplasmic reticulum localisation; ER localization; establishment and maintenance of ER localization
Parent terms: is a organelle localization; part of endoplasmic reticulum organization
Child terms with annotated genes: maintenance of ER location (1)
Aspect: biological process
Evidence codes: IEA electronic annotation; ISS sequence or structural similarity

Genes annotated directly (2):
- TLE6 (TLE family member 6, subcortical maternal complex member): involved in, ISS
- ZBED3 (zinc finger BED-type containing 3): involved in, ISS; IEA

Further genes annotated to more specific terms (1):
- POLR2M (RNA polymerase II subunit M)
